negative regulation of smoothened signaling pathway (GO:0045879)
Rattus norvegicus, miEAA, GO Annotations indirect mature

microRNAs (3):
rno-miR-106b-5p, rno-miR-503-5p, rno-miR-93-5p
